Organism: Homo sapiens
Source: Enrichr library DisGeNET
Set type: genes associated with a disease
Resource: https://www.disgenet.org

Genes (21):
ADAMTS13 APOE BDNF CALM2 DBI DRD2 ESR1 ESR2 HTR1A HTR2C IL1A IL1B MPI MTHFR MTR NOS1AP PAFAH1B1 SF3B1 SLC6A4 TET2 YWHAE

Gene list: Severe depression
